Disease: congenital nongoitrous hypothyroidism 8
Species: Rattus norvegicus
Database: Rat Genome Database disease ontology annotations
Description: A congenital hypothyroidism characterized by relatively mild central hypothyroidism that has material basis in heterozygous or hemizygous mutation in the TBL1X gene on chromosome Xp22.3-p22.2.
Identifier: DOID:0111837
Synonyms: CHNG8; TBL1X-related condition
Parent terms: is a autosomal dominant disease; is a Congenital Nongoitrous Hypothyroidism
Evidence codes: ISO sequence orthology

Genes annotated directly (1):
- Tbl1x (transducin (beta)-like 1 X-linked): ISO from OMIM; ISO from ClinVar PMID:25741868
